KLHDC10 (Homo sapiens): relations recorded in MSigDB transcription factor motif sets

KLHDC10 has its expression controlled by LEF1; RFX1; VSX1.